Relations of Homo sapiens FHOD1 in curated interaction databases, through Pathway Commons

FHOD1 interacts with ACE2 (BIND) [PMID 15791205]; ACTA1 (HPRD) [PMID 14576350]; ACTB (BioGRID) [PMID 12665555, 34079125]; ACTG1 (BioGRID/HPRD) [PMID 12665555, 14576350]; ADAM10 (BIND) [PMID 15280379]; ADAM17 (BIND) [PMID 15280379]; ADAM9 (BIND) [PMID 15280379]; AGO2 (BioGRID) [PMID 29955039]; APC (IntAct/BioGRID) [PMID 20936779]; BBS1 (IntAct/BioGRID) [PMID 18000879]; BBS2 (IntAct/BioGRID) [PMID 18000879]; BBS4 (IntAct/BioGRID) [PMID 18000879]; BBS7 (IntAct/BioGRID) [PMID 18000879]; BCAR1 (IntAct) [PMID 28007913]; BMI1 (IntAct) [PMID 34316702]; CALML3 (BioGRID) [PMID 33961781]; CCDC61 (IntAct) [PMID 31789463]; CCND1 (BioGRID) [PMID 21654808]; CCNF (BioGRID) [PMID 36114006]; CCPG1 (BIND) [PMID 15604093]; CDC42 (IntAct/BioGRID) [PMID 18786395, 21311754]; CDC5L (IntAct/BioGRID) [PMID 20467437]; CFH (BioGRID) [PMID 34943047]; CR2 (HPRD) [PMID 15138285]; CRK (BIND) [PMID 12384576].
FHOD1 interacts with CTDP1 (IntAct/BioGRID) [PMID 31240132]; DCAF15 (BioGRID) [PMID 31452512]; EFTUD2 (BioGRID) [PMID 28515276]; EXOSC8 (BIND/IntAct/BioGRID/HPRD) [PMID 15231747]; GALE (BioGRID) [PMID 26344197]; GRB2 (IntAct/BioGRID) [PMID 18230642, 18624398]; HRAS (IntAct/DIP) [PMID 18786395]; HSCB (IntAct/BioGRID) [PMID 28380382]; JUN (IntAct) [PMID 25609649]; LNPEP (BIND/BioGRID/HPRD) [PMID 12677009]; MAX (BIND) [PMID 12808131]; MYC (BioGRID) [PMID 29467282]; MYD88 (BIND) [PMID 10383454]; NAA40 (BioGRID) [PMID 33916271]; NCOA6 (BIND/BioGRID) [PMID 15604093]; NLGN3 (IntAct/BioGRID) [PMID 25464930]; NPTN (BioGRID) [PMID 33961781]; NRAS (BioGRID) [PMID 18786395]; NTRK1 (BioGRID) [PMID 25921289]; PAEP (BioGRID) [PMID 33961781]; PARP1 (BioGRID) [PMID 35013556]; PCNA (IntAct) [PMID 26030842]; PFN1 (BioGRID) [PMID 34079125]; PFN2 (BIND/BioGRID/HPRD) [PMID 12677009]; PICK1 (IntAct/BioGRID) [PMID 26186194, 28514442, 33961781].
FHOD1 interacts with PINK1 (BioGRID) [PMID 31300519]; PLEKHA4 (BioGRID) [PMID 31091453]; PML (BioGRID) [PMID 34795231]; PPARG (BIND/BioGRID) [PMID 15604093]; PPP2R5C (BioGRID) [PMID 33961781]; PRKG1 (HPRD) [PMID 15051728]; PRKN (BioGRID) [PMID 35256949]; PRMT2 (IntAct/BioGRID) [PMID 26186194, 28514442, 33961781]; RAC1 (IntAct/BioGRID/HPRD) [PMID 11590143, 15642356, 18786395]; RAC2 (BioGRID) [PMID 18786395]; RAC3 (BioGRID) [PMID 18786395]; RANBP2 (IntAct/BioGRID) [PMID 20936779]; RDX (BioGRID) [PMID 33961781]; RHOJ (BioGRID) [PMID 18786395]; RND1 (BioGRID) [PMID 18786395]; RND2 (BioGRID) [PMID 18786395]; RND3 (BioGRID) [PMID 18786395]; RNF4 (BioGRID) [PMID 29180619]; RNF5 (BIND/IntAct/BioGRID/HPRD) [PMID 14667819]; RPL6 (BioGRID) [PMID 33961781]; RRAS (BioGRID) [PMID 18786395]; SLC25A15 (HPRD) [PMID 15095401]; SNW1 (IntAct/BioGRID) [PMID 20467437]; SUOX (IntAct/BioGRID) [PMID 28514442, 33961781]; SYNE2 (IntAct/DIP) [PMID 24880667].
FHOD1 interacts with TARS1 (BioGRID) [PMID 26344197]; TGOLN2 (BioGRID) [PMID 35696571]; TMEM200A (IntAct/BioGRID) [PMID 28514442, 33961781]; TRAF6 (BIND) [PMID 10383454]; TRIM21 (IntAct/BioGRID) [PMID 32296183]; UBE2H (IntAct) [PMID 19549727]; UCHL5 (IntAct/BioGRID) [PMID 26186194, 28514442, 33961781]; VASP (BioGRID) [PMID 34079125]; VCP (BioGRID) [PMID 23383273]; WNK1 (IntAct) [PMID 20936779]; YWHAZ (BioGRID) [PMID 20936779]; ZMYND8 (BioGRID) [PMID 15095401].